positive regulation of exosomal secretion
Gallus gallus, Gene Ontology annotations

Any process that activates or increases the frequency, rate or extent of exosomal secretion.

Identifier: GO:1903543
Synonyms: positive regulation of exosomal secretory pathway; positive regulation of extracellular vesicular exosome secretion; positive regulation of secretion of exosome; up regulation of exosomal secretion; up regulation of exosomal secretory pathway; up regulation of extracellular vesicular exosome secretion
Parent terms: is a positive regulation of cellular component biogenesis; is a positive regulation of exocytosis; is a regulation of exosomal secretion
Regulates: positively regulates exosomal secretion
Aspect: biological process
Evidence codes: IEA electronic annotation

Genes annotated directly: involved in, IEA (11):
- CHMP2A (charged multivesicular body protein 2A)
- ATP13A2 (ATPase 13A2)
- VPS4A (vacuolar protein sorting 4 homolog A)
- RAB7A (RAB7A, member RAS oncogene family)
- HGS (hepatocyte growth factor-regulated tyrosine kinase substrate)
- SDC4 (syndecan 4)
- STAM (signal transducing adaptor molecule)
- SDC1 (syndecan 1)
- SNF8 (SNF8, ESCRT-II complex subunit)
- SDCBP (syndecan binding protein)
- VPS4B (vacuolar protein sorting 4 homolog B)
